Organism: Homo sapiens
Source: miEAA, miRTarBase mature

microRNAs (9):
hsa-miR-26b-5p hsa-miR-3140-3p hsa-miR-335-5p hsa-miR-4720-3p hsa-miR-4804-3p hsa-miR-491-3p hsa-miR-548az-5p hsa-miR-548n hsa-miR-548t-5p

microRNA set: FGF23
